# SALL2 (spalt like transcription factor 2)

Organism: Homo sapiens
Source: ChEA3 tissue library, other lower GI
Content: genes co-expressed with the factor in samples of this tissue

Co-expressed genes (300):
ZNF629 DCHS1 SMO SELENON FAM110B VSTM4 GLIS2 MFAP2 ZNF362 DAGLA HOXA4 TMEM98 EFS ILK BET1L TUBA3D PIANP PPP1R9B TMEM119 RNF26 ADGRA2 CD99L2 CLIP3 AMPD2 HOXA3
B4GALNT4 GLI2 LARP6 DBN1 ARHGEF25 MLLT11 BCORL1 NFIX RUSC2 ZFTA IQSEC1 CAND2 FAM53C SCARA3 ERMAP ADAMTS7 FBXL19 ZNF275 RCOR2 TECPR2 SLC16A2 KIF26A SLC22A17 RIPOR1 PCDHGC3
TSPAN9 GDE1 PIK3R2 MYADM PELI3 ARHGEF40 MAGEH1 PCDHGB6 PRMT2IP OLFML3 MRGPRF BBS1 FSCN1 R3HDM2 FAIM2 UNC119B TRIL ELK1 ATF7 PLPPR3 GLI1 CBX6 ZNF71 MEGF8 ZNF174
AHDC1 ZNF32 FAM168A LRRC4B MYL9 AGPAT1 RAB3A B4GAT1 NYNRIN RP11-264F23.1 SMIM10L2B SLC12A4 RNF185 ZNF710 MARVELD1 EFNB3 ARRB1 ANGPTL2 MID1IP1 EFEMP2 GSTM5 EPHB1 GALNT2 AEBP1 MEIS3
TTC28 ZCCHC12 CRABP2 IQSEC3 NACAD COL14A1 MRC2 MAZ ISL2 RP11-1036E20.7 ZCCHC24 BAG3 DEXI XXYLT1 SCARF2 SUV39H1 USP10 DNM1 MDC1 BGN FNDC5 ZBTB46 ENHO FGD1 MAX
PRDM11 CRTC3 PGAP4 GLI3 GLT8D2 CNTFR LTBP3 JPH4 DENND2B NPTXR MXRA8 NLGN3 YPEL4 ADGRL1 GHRL WDR81 AGAP2 API5P1 PRMT5 CKS1B SH3BP1 DAAM2 PJA1 P3H3 VIPR2
CIZ1 PTPRS LLGL1 PRR12 ZNF469 RPTOR GAL3ST4 BAHD1 PSMF1 RAB1C ETNK2 KLK3 SH3BP5 CTC-281F24.5 BCL9L DIP2C LOXL1 CLIP2 FBXW8 KCTD11 NCKAP5L RTL8C TCAF1P1 PHGDH NCOR2
LRP3 ZNF205 FOXRED2 RBM4B PDPR ADGRB2 BACE1 BMERB1 TSPEAR TMEM8B TRABD2B TGFB3 LMOD1 SMIM10L2A RP11-15H20.8 GSTM2 FKBP10 PLPPR2 TOX PTMAP2 FOXL1 BRSK1 ARNT2 DLG4 SERPINH1
GNAO1 FOXD1 BRD3OS GPC1 WFIKKN2 CDK5R2 BCAN KANK2 FKBP9 RASL12 NRG2 TEAD3 FHOD3 CNRIP1 GPR162 ARSI FMOD SLC24A3 EHD2 ACBD6 NXN RP11-89K11.1 COL5A1 HIC1 NES
GPSM1 LA16C-3G11.7 EIF3F TMEM35A CACNA1H MORC2 PIP4P2 ZNF496 MXRA5 ZNF618 PDK2 ARL2BP FBXO17 HCFC1 ADAMTS17 SAMD14 PRKACA UBAP2L FAM86JP CSPG4 NLGN2 PLEKHO1 PDZRN3 SV2A IRAG1
HHIPL1 EPB41L1 PARP16 PRICKLE1 FSTL4 ZNF423 THRA LZTS2 SOBP ZC4H2 COL1A1 LTBP4 FOXC2 C14orf93 MTSS2 BMP4 DTX3 JRK MED12 JAKMIP3 RTL5 FXYD6 MIPEPP3 MAGED1 PHF21A
GRIN2D PIP4K2B CENPN MT1XP1 HDAC3 CYP2U1 DBH RTN4R AC240274.1 NPR2 SIX5 PHF13 CTIF TM9SF4 NTN3 LMX1A TCF3 APBA1 RFPL1 MFAP4 ZKSCAN2 FOXO3B NRSN2 SPON2 CPZ
